# pachyonychia congenita

Organism: Homo sapiens
Source: GenCC gene-disease validity submissions

Genes (4):
- KRT16 (keratin 16): supportive (autosomal dominant, Orphanet) PMID:20301457
- KRT17 (keratin 17): supportive (autosomal dominant, Orphanet) PMID:20301457
- KRT6A (keratin 6A): supportive (autosomal dominant, Orphanet) PMID:20301457
- KRT6B (keratin 6B): supportive (autosomal dominant, Orphanet) PMID:20301457

Identifier: MONDO:0016471
